Spleen_CT1_Cytotoxic T Cell
Homo sapiens, Harmonizome dataset HuBMAP ASCT+B Augmented with RNA-seq Coexpression

Set type: cell type
Association: gene-cell type associations from curated genetic association studies
Measurement: association by various assays and literature curation

Genes (17):
CD2, CD247, CD3D, CD3E, CD8A, CD8B, GNLY, GZMA, GZMB, GZMH, GZMK, KLRB1, NKG7, PRF1, TBX21, TRAT1, TRBC1
